Organism: Homo sapiens
Source: DSigDB
Evidence: kinase inhibitor profiling, MRC panel

Targets (5):
- MAPK11 (mitogen-activated protein kinase 11): 14.0% of control activity at 10.00uM
- LCK (LCK proto-oncogene, Src family tyrosine kinase): 10.0% of control activity at 10.00uM
- MAPK14 (mitogen-activated protein kinase 14): 7.0% of control activity at 10.00uM
- EPHA2 (EPH receptor A2): 13.0% of control activity at 10.00uM
- EPHB3 (EPH receptor B3): 9.0% of control activity at 10.00uM

Compound: ZM 336372
